# tethered

Organism: Homo sapiens
Source: Harmonizome dataset GeneRIF Biological Term Annotations
Set type: biological term
Association: gene-biological term associations from literature-supported statements describing functions of genes
Measurement: association by literature curation

Genes (59):
AGO2, AKAP7, APOBEC3G, BCL6, BST2, CCNT1, CDKN2A, CFH, CFTR, CNTNAP2, DEK, DHX9, DVL3, EGF, EGFR, ERBB2, ERBB4, ESR1, ESRRA, FLNA, GAD1, GAD2, GORASP1, GPR61, HLA-DQA1,
HLA-DQB1, HMGB1, IKBKG, IL2RB, IL7, IL7R, ING1, INS, JUN, KHSRP, LPL, MMP9, MORC3, NACC1, OPRD1, PARP14, PARP15, PIAS2, PTK2B, PTPRC, RAB11FIP4, RARA, RBM8A, SETD7, SREBF1,
TNRC6A, TSHR, UHRF1, UPF3B, USH2A, VWF, WNT3A, YWHAH, ZBTB16
